# Red blood cell (erythrocyte), Ovary

Organism: Mus musculus
Source: CellMarker 2.0
Tissue: Ovary
Condition: normal

Marker genes (3):
- Alas2 (aminolevulinic acid synthase 2, erythroid): experiment (PMID 33754040)
- Ca2 (carbonic anhydrase 2): experiment (PMID 33754040)
- Rhd (Rh blood group, D antigen): experiment (PMID 33754040)

Cell Ontology: CL:0000232
Papers: Single-cell transcriptome landscape of ovarian cells during primordial follicle assembly in mice. PLoS biology 2020 (PMID 33351795) | Single-cell transcriptome dissection of the toxic impact of Di (16-ethylhexyl) phthalate on primordial follicle assembly. Theranostics 2021 (PMID 33754040)
